Organism: Homo sapiens
Source: Harmonizome dataset GeneRIF Biological Term Annotations
Set type: biological term
Association: gene-biological term associations from literature-supported statements describing functions of genes
Measurement: association by literature curation

Genes (7):
- IL1B (interleukin 1 beta)
- IL1A (interleukin 1 alpha)
- APH1B (aph-1B gamma-secretase subunit)
- DEL22Q11.2 (Chromosome 22q11.2 deletion syndrome, distal)
- CXCR4 (C-X-C motif chemokine receptor 4)
- CFH (complement factor H)
- COMT (catechol-O-methyltransferase)

Set: xhosa
